positive regulation of vascular endothelial growth factor production (GO:0010575)
Homo sapiens, miEAA, GO Annotations mature

microRNAs (2):
- hsa-miR-132-3p
- hsa-miR-132-5p
